Toll binding
Mus musculus, Gene Ontology annotations

Binding to a Toll protein, a transmembrane receptor.

Identifier: GO:0005121
Synonyms: Tl binding; Toll receptor binding
Parent terms: is a signaling receptor binding
Aspect: molecular function
Evidence codes: IEA electronic annotation; ISO sequence orthology

Genes annotated directly (1):
- Myd88 (myeloid differentiation primary response gene 88): enables, ISO; IEA
